Transcription factor: ZNF248 (zinc finger protein 248)
Species: Homo sapiens
Database: ChEA3 tissue library, fibroblast
Content: genes co-expressed with the factor in samples of this tissue

Co-expressed genes (300):
RP5-1042K10.12, AP000936.5, RP13-254B10.1, RP11-453E17.4, RP11-553K23.2, AGGF1P1, AGGF1P2, ADAM20, CR769776.3, CR848007.5, UTY, ZNF547, MED15P5, RP11-107C10.1, ODAD4, RP5-1132H15.3, RP11-235P11.1, RP5-1170D6.1, TRBVA, RPL21P136, AC090625.1, RP1-161C16.1, SNRPCP20, LSP1P3, RP11-537E18.1,
AL135791.1, CENPCP1, RP11-46A10.8, HMGB3P22, ZNF433, TEX46, GPCPD1, ELL3, SLC25A27, SEC22B, RP11-63A23.2, PAICSP6, EAF1, RP11-119F7.3, RP3-382I10.7, RPL7L1P11, RP11-336N8.2, AKR1B1P4, REV1, RP1-134O19.3, TAF2, RP3-508D13.1, RPL12P24, AC013467.1, RP11-14I17.1,
OR56B4, DIXDC1, RP4-725K1.1, CCDC7, PRUNE1P1, LGALS17A, SOWAHD, KRT8P22, CTD-2073O6.1, FASTKD2, EIF4EBP3, AC073063.10, RP11-415I12.1, FRY, RP1-180M12.1, WI2-1896O14.1, RP11-158D2.1, PRPF39, CTC-326K19.6, FDPSP7, FNIP1, CD163L1, FTLP15, TMEM263, TMIGD2,
SSR1, TSPYL1, CSNK1A1, ARID5B, BBS7, EXD2, HSPB2, MIER1, RP11-744K17.8, KYAT3, RAB41, RPS3AP53, AL023875.1, RP11-402P6.3, RP11-402P6.4, BNIP3L, RP11-447G11.1, AC016894.1, BTC, CTD-2555K7.1, NDUFA5P3, AC007229.3, PTEN, RP11-466F5.6, SKP1,
RP11-274M17.2, RPL7L1P13, AKR7L, TBC1D24, GLRXP3, N4BP2L2, RPL21P1, KBTBD3, HMGB3P32, UGT2B15, TTC3, ANO4, ZP1, NT5DC1, RPL5P2, CLEC4E, ZNF621, PON2, NKAPD1, DYNC2H1, ZC2HC1A, STAT2, PTH2R, SOCS4, PRDM1,
CYP51A1, RPL12P37, TAL1, TAF7L, ZNF23, RPL12P30, DNM1P46, STX17, RP11-210H10__A.1, MTND5P9, CCDC66, PHACTR2, BBS9, IL15, RASA4CP, SPTLC1P2, RP11-1223D19.1, ZNF587P1, PGGT1B, ZBED11, ZNF815P, ERLEC1, ZNF671, RPL21P129, RP11-296O14.1,
RPS12P26, C16orf82, USP32P1, FMO5, RP1-203P18.1, MTPAP, MSMO1, TOR1AIP2, CCT4P2, MOB4, PGGT1BP2, PGM3, ZBED5, PABPC1P1, STRN3, FOXN3P1, RP11-777B9.4, JAK3, RPL7P12, ATG14, PON3, FAM86LP, VN1R108P, MEAF6, NDUFAF6,
RPS3AP32, ZBED8L, RPL7P49, DENND2D, SAR1A, XXBAC-BCX105G6.12, FCRL3, SNORC, ANKRD10, FABP4, ZKSCAN7, MRPS16P2, CLEC4G, WSB1, RPS17P8, ZNF841, CAGE1, CCIN, TXNL1, VSTM5, VEZT, OSTCP4, RP11-963H1.1, SEPTIN1, RP11-458D21.5,
RP1-305G21.1, PXK, GOLGA6L5P, ZMYM5, INSL3, SNAP23, CPLANE1, RP11-111F16.2, GTF2IRD1P1, ACAD11, ALDH6A1, PRORY, ASB7, ETNK1, MTCO1P14, FOXL2NB, RP11-234B24.6, PPP3CA, VN1R83P, PTGR1, PIH1D2, GOLGA2P5, TNK1, POU2AF3, NUDT3,
LRTM1, TRPM6, RPS20P32, TMX4, GRK7, MSANTD4, BBS2, HNRNPA1P58, ZPBP2, RP11-557J10.3, IFT88, PSORS1C1, RP11-1217F2.1, ASIP, TDP2, RP3-399J4.4, CYB5R4, TIA1, RP11-1018J11.1, CCDC43, RPL21P103, RP11-451O18.1, GLIPR1L1, KLHL28, RP11-56B16.2,
NFIB, COX11, DRC11, PINLYP, NAAA, FRG1HP, DYNLL1P5, CARINH, TRAPPC3L, USP8P1, IDI1, SLC35B3, FAM171B, RIDA, RPS4XP17, SIGLEC9, NFE2, SAMD8, TSC1, FTL, ATRX, COPB1, ZNF516, SLC30A9, CREB1,
PATE2, AC007325.3, AC023491.1, LGALS4, SRP54, RP11-12K11.1, SLC30A10, RP11-168A11.4, GPR162, ZNF512, AP000857.2, RP11-175P13.3, SCART1, RBM6, PIK3C3, PRDX2P3, SMIM19, GTF2H1, IFT54, KRT26, SPAG16, RPL7P8, SMU1, MKLN1, TOGARAM1
